# Leiomyoma

Organism: Homo sapiens
Source: Harmonizome dataset DISEASES Text-mining Gene-Disease Association Evidence Scores 2025
Set type: disease
Association: gene-disease associations from automated text-mining of biomedical literature
Measurement: association by text-mining

A cell type benign neoplasm that is a benign tumor of smooth muscle cells. (Human Disease Ontology, DOID_127)

Genes (591):
FH, CALD1, KIT, MED12, CD34, ANO1, PGR, COL4A6, GNRH1, ESR1, HMGA2, COL4A5, MME, SDHB, PDGFRA, TP53, SDHD, FLCN, CD99L2, CD99, TFE3, TGFB3, TSC2, SDHA, CYP19A1,
CALB2, BCL2, KRT7, CDKN2A, PECAM1, CTNNB1, ALK, HIF1A, MTOR, PCNA, PTEN, SDHC, ENO2, WT1, MYOG, SYP, JAZF1, CEACAM5, MEN1, TGFB1, FN1, STAT6, NF1, EPAS1, HOXA10,
VCAN, IDH1, AKT1, PIK3CA, SDHAF2, CCND1, IDH2, WNT4, ESR2, PAX8, MITF, CD68, IGF2, AMH, SLC2A1, SOX10, SETD2, ELOC, IGF1, PIK3CG, NCAM1, PIK3CB, PIK3CD, EGF, PBRM1,
KEAP1, BET1L, MYC, KLF11, SMARCB1, LDHA, NAB2, COL4A4, AFP, NF2, MYOD1, NTRK1, TFEB, PLAG1, MDM2, DPT, RAD51B, YWHAE, PRL, KANSL1, EGFR, ZC3H7B, KAT6B, NUTM2A, COL1A1,
KRT20, PXDNL, AMACR, PXDN, SUZ12, OXT, CCNC, CHGA, MET, CDK8, ATRX, CA9, GAPDH, COL4A3, IGF1R, EGLN1, VHL, COMT, KRAS, BAP1, BRCA1, ACTB, TSC1, BRAF, CDH1,
FGF2, ACO2, FMOD, CDK4, CDC73, MYH14, GNRHR, OXTR, PDGFRB, PHF1, MDH2, CCN5, RET, TGFA, MMP2, NFE2L2, HOXA11, MMP9, TMEM127, MEAF6, ATP12A, ATP4A, GREB1, CTSK, EWSR1,
KRT5, AR, ARMC5, ARID1A, PDPN, SMTN, ARNT, HOOK2, HSD17B2, TERT, PCP4, MB, CASP3, H3-3B, ERBB2, JUN, INS, CDK2, COL3A1, CRP, TNRC6B, CCN2, S100A6, DLEC1, MUC1,
CR2, SRC, PRLHR, CUL3, LRTOMT, BRCA2, FBXW2, H3-4, EGLN2, TNF, MED13, MAPK3, PKM, MLH1, EIF5B, H3-5, H3C13, SHBG, ALB, IL6, H3C12, KDR, CCDC57, L2HGDH, FOS,
STK11, CYP17A1, FNIP1, RB1, GPER1, CD274, FOXO1, ACLY, PDE11A, PSMB9, IRS4, PTPRC, SMAD3, FLT1, MSH6, FGF17, ZEB1, ATM, FGF4, AKAP13, DCN, MSH2, KRT8, HMGA1, CD44,
KITLG, HRAS, KRT19, PRKAR1A, PTGS2, FGF7, CCND2, PMS2, FGF3, FGF6, FGF10, FGF22, EGLN3, FGF16, SMAD2, BAX, ASL, FGF20, KDM5C, PARP1, FGF18, CYTH4, FGF5, EZH2, FNIP2,
FGF8, GJA1, PDE8B, CCN4, AMHR2, FGF9, CD8A, VIM, KDM6A, NCOA2, ACO1, ADM, ABL1, CXCL8, VIPR2, IGFBP1, MMP11, PIK3C3, SMAD4, UCHL1, FOXL2, H6PD, TAGLN3, PAEP, TAGLN,
EPO, NCOA1, RHEB, CDK19, KDM4B, SLC16A3, PRKCQ, G6PD, PAX2, SST, TET1, DICER1, FGFR1, POU5F1, PBX3, KDM4A, SERPINE1, DNMT1, MMP1, GFAP, CCN3, IL1B, ZBTB48, IFITM1, TGFB2,
ACTG2, CD4, MYOF, NUTM2B, CARMIL2, KDM2B, PDGFB, CHEK2, GLS, TIMP2, SLC7A8, PDK1, CRABP2, DNER, GATA3, CDKN1B, STAT3, ASPSCR1, NR5A1, CDX2, MSTN, SLC25A11, SLC1A5, POMC, LDHD,
KLK3, CUL2, RPS6KB1, TLE1, THBS1, C19orf38, ZNHIT1, TET2, GAST, GLMN, CDH16, EDN1, SLC16A4, SMARCA4, NKX2-1, DAXX, ELOB, TDO2, PGD, LIF, BMPR1A, FBLN5, CUX1, TET3, CCN6,
COL4A2, DNMT3A, VWF, CCN1, GLS2, PLD5, TAGLN2, IRS1, TGFBR2, SSX2, RHOA, CS, TCHP, CCL2, BCORL1, KLF9, COL4A1, CDKN1A, RBP1, SNAI1, IFNG, VIP, MAPK1, TNFRSF8, ASS1,
NRAS, MKI67, ZEB2, TIMP1, AKR1B10, CD79A, DNTT, WNT16, NANOG, HGF, CYP1B1, PPARG, D2HGDH, HOXA13, NCOA3, HOXA9, ESPN, NR4A3, IL2, NES, B3GAT1, BCL6, FST, PFKM, NTRK3,
MMP14, PTGER4, HBEGF, CAV1, RGS7, SMAD7, GSK3B, PRKACA, CYCS, PC, FUS, GPT, INSR, EGR1, EP300, PRKACB, STN1, PTH, MYOCD, FBLIM1, WNT7A, FASN, TKTL2, NFKB1, GLI1,
PALB2, HDAC9, TKTL1, PTCH1, TIGAR, NQO1, HMOX1, CD1E, HSP90AB1, KMT2D, IL10, ENG, TPM3, MEST, KRT18, PDP2, CD1A, MED8, SUSD2, MMP3, MUC4, MMP7, PAX5, LHFPL3, IDH3B,
RASA1, CD1B, TKT, BGN, E2F1, LUM, CCNB1IP1, MED18, POLE, NOG, ISOC1, VSTM2A, H2AZ1, ACSS2, LHCGR, BRD8, FAM9A, VIPR1, SFRP1, SSX1, PTHLH, INSM1, PDGFA, CTLA4, S100A1,
EIF4EBP1, SCFD2, ETV6, MCM8, S100G, BIRC5, IFNA1, CDKN2B, SATB2, PRKDC, ROS1, HSP90AA1, MYH11, MAX, FSHR, GNRH2, BCL2L1, SS18, PDCD4, KAT6A, GCG, OGDH, SLC2A3, SUCNR1, PRKACG,
JUND, F2, ANXA5, CPXCR1, CDKN3, CD1C, POTEF, ITGA2, CCNL2, MED12L, PFKFB3, GNAS, CNN1, CDH2, GSTM1, WNT5B, ACSS1, HSD17B1, FGF1, FLT4, CYP1A1, SCO2, P4HA1, GPX4, SNAI2,
IGFBP5, ACVR1B, ITGB1, PAX3, SIRT3, CREB1, ADSL, FAM241B, BMP2, IL11, YEATS4, IL1A, PHGDH, HK2, ZNF444, KLF4, NAPSA, CD1D, EPCAM, HIF3A, ALPP, SOX2, DNMT3B, ENO1, HNF4A,
HAND2, CR1, TYR, SPP1, AGAP6, KRTAP1-5, PGK1, TG, IFNA17, SDC1, IREB2, RBX1, PDCD1, GATA2, FSCN1, SDHAF1, GOT2, FSHB, CLDN1, CA2, PRUNE2, ELN, BMP15, VEGFD, TXN,
P4HA2, GPR20, YAP1, TIMP3, CLTC, PRODH, LTBP1, PTGER3, NR3C1, KAT2B, PBX1, F3, CPXM1, NR2F2, NR4A1, ITGB3
